# ISG15 transferase activity

Organism: Xenopus tropicalis
Source: Gene Ontology annotations
Aspect: molecular function
Evidence codes: IBA biological aspect of ancestor

Catalysis of the transfer of ISG15 from one protein to another via the reaction X-ISG15 + Y = Y-ISG15 + X, where both X-ISG15 and Y-ISG15 are covalent linkages.

Genes annotated directly (1):
- ube2e1 (ubiquitin conjugating enzyme E2 E1): enables, IBA

Identifier: GO:0042296
Parent terms: is a ubiquitin-like protein transferase activity
